Kinase: MAP3K5 (mitogen-activated protein kinase kinase kinase 5)
Species: Homo sapiens
Database: KEA3, STRING.bind library
Content: physical partners from STRING

Interacting proteins (53):
ARR3, AKT1, CIB1, GSTM4, GLRX, RC3H2, MAPRE1, HSPB1, TNF, GSPT1, USP9X, DYRK1A, MAP3K6, RIPK1, MAP2K7, CASP8, HPGDS, PRMT5, S100B, TNFRSF1A, DAB2IP, TRAF1, CASP2, HRAS, HSPB3,
ERN2, DAXX, TRAF6, MAP2K6, EPRS1, TRADD, MAPK8IP3, BIRC3, PARK7, PIM1, SUMO1, PPEF2, HSPB2, FASLG, ROR1, FAS, DUSP22, ERN1, GSTM1, TRAF2, TXN, CRADD, MAPK8, ZNF622, CAMK2B,
PRDX1, FADD, BAG4
